POU2F2 (POU class 2 homeobox 2)
Homo sapiens, DoRothEA

Confidence scale: A (highest, curated) to E (lowest, predicted from motifs or co-expression)

Confidence B, positive mode of regulation (10):
HLA-DOB, HLA-DRA, IL5, LRRK1, LYN, POU2AF1, SPI1, SPP1, STK10, TRA
